# regulation of anterograde synaptic vesicle transport

Organism: Homo sapiens
Source: SynGO

Annotated genes (1):
- ARL8B (ARF like GTPase 8B): PMID 20547129 (intacttissue, confocal, knockout, overexpression)

GO term: GO:1903742
